ZNF311 (zinc finger protein 311)
Homo sapiens, ChEA3, ARCHS4 co-expression library

Content: the 300 genes whose expression follows the factor's most closely across public RNA-seq samples

Co-expressed genes (300):
ADAM20P3, CTSL3P, TRIM64EP, OR8D1, SALL4P5, TGM6, SNX32, POLRMTP1, PKMP1, OR9I2P, JAKMIP2, SAA3P, P2RX2, L2HGDH, EEF1A1P32, ZNF333, GALR3, TRIM64FP, SNTG2, UGT2B27P, NPM1P22, RBBP4P6, BCRP2, RPL6P21, IMP3P2,
ZMAT4, ANAPC1, RAD9B, ZNF844, KIRREL2, PCGF6, ZRANB3, VIRMA, ATP13A1, ANKRD20A8P, TCAF1P1, FAF1, PTPRG, DUSP15, TMPRSS11CP, ENTPD2, FAM218A, RPP40P2, HDAC2, VN1R64P, CXADR, PRELID3BP2, ZNF609, PLA2G4E, MSH5,
RNF2, CDC27, LEKR1, S100A7P3, EEA1, FNBP1L, TCF4, PEDS1, DDX12P, ARL5C, TMEM97P2, CNTNAP3P5, RNASE10, YY1P1, TUBA1A, STMN1, PATE4, ELOVL6, LDHAL6CP, NREP, IL19, GLG1, ABHD18, SRP9, CDK5RAP1,
HTRA4, CBX5, CTCFL, CFAP69, SPDYE8, MTCYBP31, FGF13, FAM234B, SPDYE9, IGHVIII-76-1, ADD2, CDC45, BRD3, NR6A1, SET, MMUT, SLC25A51, NAA80, PFN2, SPINK13, WSB1, ZBTB14, NUDT11, SLC35E2A, MSH2,
MRPL57P1, SSX1, CEP162, SKIL, ATAT1, PRAME, CCT6B, STAM2, SOX11, NPM1P21, FZD3, SAGE1, WNK3, ABCB10P4, NASP, TLE5, RPL5P34, HELLS, NUDT6, ZNF890P, MPPED2, KLHL23, MLLT11, PPIAP3, LDHB,
ZNF286A, SOX4, GSTA4, ENAH, SPDYE11, CHML, MKRN3, BUB1B, ATAD5, ARMC9, ZNF883, ZNF254, ZNF738, TERF1, KLF13, GAGE1, SUN2, ZIC2, ANKRD20A3P, FANCI, ERCC6L, CTDSPL2, GUSBP2, RPL5P4, FDFT1,
ANXA11, ACVR2A, STAT6, ANXA6, RO60, GPR63, NUP107, HLA-A, KRTAP4-2, BRMS1L, FOXG1, TMEM231, RPAP2, AASS, DCAF12L1, PTBP2, SSBP2, RAPGEF1, HNRNPA1, ZNF112, PAICS, BEND3, CHEK1, KLHL7, GAGE12F,
GAGE12G, FAM117B, TUBB, MAGED4B, GMEB1, CRIPTO, SRSF3, ABCB10P3, ZNHIT3, PRIM1, CCDC122, ITM2B, SINHCAF, CNTNAP2, HMGCS1, MORF4L1, TUBB2B, CPSF3, CCNB1IP1, TMEM209, CSK, GNAI2, GSG1, ZNF611, PUS7L,
PHF6, WDR76, KDM5B, HMGB1, EIF4E, MAP1B, TPTEP1, SDHCP3, CYTH1, CGB7, PPP1R9A, PPP1R9B, CSE1L, AMZ2P1, EFHD2, NANOG, VASH2, SLC25A21, MVP, C1QTNF6, MINK1, CBR4, SBF1, CEP290, CDC27P1,
FAM111B, ADCK1, PAFAH1B2, B2M, LRP10, RHOXF2, MARK1, SMC3, NAE1, NDUFAB1P1, ZNF850, CRMP1, RANBP17, ZNF595, MTND1P10, BUB1, FBRS, ZNF562, PARP2, REEP1, RAD54B, HCLS1, STIL, INTU, ZNF732,
KIF15, RBBP4, LAPTM5, MAPK1IP1L, ST8SIA2, CSNK1G2, ZFP42, DCX, CCT8, ENY2, BTG1P1, VRK1, IFT22, HLA-E, ZMYND8, ABHD17A, CYBA, DPYSL5, HSF2, MARCHF6, NUP93, NMU, FADS1, PJA1, SUCLG2P4,
APOBEC3AP1, CTDNEP1, RDH13, SSB, TP53BP1, TNFRSF14, DPYSL2, NUP214, DBR1, ALG10B, TRIM61, GRK2, MGAT1, ZNF195, ORC4, GTF2IP6, POTEC, KDM2A, PRTFDC1, CAPZB, FASTKD1, OGFR, CBLC, EFTUD2, TTK
